Gene set: MP_ABNORMAL_COCHLEAR_HAIR_CELL_PHYSIOLOGY
Species: Mus musculus
Database: MSigDB 2026.2.Mm, Mammalian Phenotype Ontology
Description: any functional anomaly in processes pertinent to the integrated function of cochlear hair cells i.e. the sensory cells in the spiral organ which are in synaptic contact with sensory as well as efferent fibers of the cochlear (auditory) nerve
Exact source: MP:0004432

Members (40):
Adgrv1, Alg10, Atp2b2, Bsn, Cabp2, Cacna1d, Cdh23, Cdkn2d, Chd7, Chrna10, Chrna9, Cib2, Clrn1, Clrn2, Espn, Fscn2, Hpn, Kcnma1, Kcnq4, Myo15a, Myo7a, Nptn, Otof, Otos, Pax8,
Pdzd7, Pjvk, Plscr5, Pou1f1, Psap, Slc17a8, Slc26a5, Strc, Tecta, Thrb, Tmc2, Tmem63b, Triobp, Ush1g, Whrn
